# perikaryon

Organism: Drosophila melanogaster
Source: Gene Ontology annotations
Aspect: cellular component
Evidence codes: EXP inferred from experiment; IBA biological aspect of ancestor; IDA direct assay; IEA electronic annotation; ISS sequence or structural similarity

The portion of the cell soma (neuronal cell body) that excludes the nucleus.

Genes annotated directly (25):
- Arl8 (ADP ribosylation factor-like 8): located in, EXP PMID:30115618; EXP PMID:30174114; IEA
- bero (belly roll): located in, EXP PMID:37309249; IEA
- bol (boule): located in, IDA PMID:18550751
- dock (dreadlocks): located in, EXP PMID:10068645; IEA
- Dscam1 (Down syndrome cell adhesion molecule 1): located in, EXP PMID:15339648; EXP PMID:17482551; IEA
- Fmr1 (Fragile X messenger ribonucleoprotein 1): located in, EXP PMID:11733059; IEA
- Fsn (F-box synaptic protein): located in, EXP PMID:17697379; IEA
- Glut3 (Glucose transporter type 3): located in, ISS; IEA
- hmw (hemingway): located in, EXP PMID:24554765; IEA
- Ir25a (Ionotropic receptor 25a): located in, EXP PMID:19135896; EXP PMID:26580016; IEA
- orb2 (orb2): located in, EXP PMID:21900268; EXP PMID:26095367; IEA
- path (pathetic): located in, EXP PMID:26063572; IEA
- ple (pale): is active in, IBA
- Rab2 (Rab2): located in, EXP PMID:33822845; IEA
- Rab5 (Rab5): located in, EXP PMID:12876219; IEA
- Rab6 (Rab6): located in, EXP PMID:17827179; EXP PMID:21835342; IEA
- Rab7 (Rab7): located in, EXP PMID:24327558; IEA
- rogdi (rogdi): located in, ISS; IEA
- S6kII (Ribosomal protein S6 kinase II): located in, IDA PMID:26398944
- Sh (Shaker): located in, EXP PMID:20010822; IEA
- spn-F (spn-F): located in, EXP PMID:26540204; IEA
- Srpk79D (Serine-arginine protein kinase at 79D): located in, EXP PMID:19851455; IEA
- Tao (Tao): located in, EXP PMID:25589578; IEA
- tok (tolkin): located in, EXP PMID:32994163; IEA
- Trim9 (Tripartite motif containing 9): located in, EXP PMID:22084112; IEA

Genes annotated directly: located in, IEA (6):
- drl (derailed)
- fne (found in neurons)
- HDAC6 (Histone deacetylase 6)
- rg (rugose)
- Shal (Shaker cognate l)
- SIDL (Shal Interactor of Di-Leucine Motif)

Identifier: GO:0043204
Parent terms: is a cellular anatomical structure; part of neuronal cell body
